3-oxoacyl-[acyl-carrier-protein] reductase (NADPH) activity
Bos taurus, Gene Ontology annotations

Catalysis of the reaction: (3R)-3-hydroxyacyl-[acyl-carrier protein] + NADP+ = 3-oxoacyl-[acyl-carrier protein] + NADPH + H+.

Identifier: GO:0004316
Synonyms: 3-oxoacyl-[acyl-carrier protein] reductase activity; 3-oxoacyl-ACP reductase activity
Parent terms: is a oxidoreductase activity, acting on the CH-OH group of donors, NAD or NADP as acceptor
Aspect: molecular function
Evidence codes: IEA electronic annotation; ISS sequence or structural similarity

Genes annotated directly (2):
- FASN (fatty acid synthase): enables, IEA
- CBR4 (carbonyl reductase 4): enables, IEA; ISS
